Organism: Bos taurus
Source: Gene Ontology annotations
Aspect: biological process
Evidence codes: IEA electronic annotation

Genes annotated directly: involved in, IEA (8):
ABL1, CASP9, CHEK1, CRY1, GADD45A, GRB2, MAPK3, WNT1

Further genes annotated to more specific terms (80):
- ABRAXAS1 (abraxas 1, BRCA1 A complex subunit)
- ATF2 (activating transcription factor 2)
- ATM (ATM serine/threonine kinase)
- ATR (ATR serine/threonine kinase)
- ATRIP (ATR interacting protein)
- ATRX (ATRX chromatin remodeler)
- BABAM1 (BRISC and BRCA1 A complex member 1)
- BABAM2 (BRISC and BRCA1 A complex member 2)
- BATF (basic leucine zipper ATF-like transcription factor)
- BCL3 (BCL3 transcription coactivator)
- BLM (BLM RecQ like helicase)
- BRCA1 (BRCA1 DNA repair associated)
- BRCC3 (BRCA1/BRCA2-containing complex subunit 3)
- CASP2 (caspase 2)
- CCND1 (cyclin D1)
- CDC5L (cell division cycle 5 like)
- CDK1 (cyclin dependent kinase 1)
- CDK5RAP3 (CDK5 regulatory subunit associated protein 3)
- CDKN1A (cyclin dependent kinase inhibitor 1A)
- CHEK2 (checkpoint kinase 2)
- CLOCK (clock circadian regulator)
- CLSPN (claspin)
- DONSON (DNA replication fork stabilization factor DONSON)
- DOT1L (DOT1 like histone lysine methyltransferase)
- DTL (denticleless E3 ubiquitin protein ligase homolog)
- DTX3L (deltex E3 ubiquitin ligase 3L)
- E2F1 (E2F transcription factor 1)
- E2F7 (E2F transcription factor 7)
- EIF2AK4 (eukaryotic translation initiation factor 2 alpha kinase 4)
- ERCC6 (ERCC excision repair 6, chromatin remodeling factor)
- FANCD2 (FA complementation group D2)
- FOXM1 (forkhead box M1)
- FOXN3 (forkhead box N3)
- FZR1 (fizzy and cell division cycle 20 related 1)
- HINFP (histone H4 transcription factor)
- HIPK2 (homeodomain interacting protein kinase 2)
- HUS1 (HUS1 checkpoint clamp component)
- INTS7 (integrator complex subunit 7)
- KAT5 (lysine acetyltransferase 5)
- LYN (LYN proto-oncogene, Src family tyrosine kinase)
- MAD2L2 (mitotic arrest deficient 2 like 2)
- MAP3K20 (mitogen-activated protein kinase kinase kinase 20)
- MDM2 (MDM2 proto-oncogene)
- MRNIP (MRN complex interacting protein)
- MYO6 (myosin VI)
- NBN (nibrin)
- NDRG1 (N-myc downstream regulated 1)
- NEK11 (NIMA related kinase 11)
- NOP53 (NOP53 ribosome biogenesis factor)
- PARP9 (poly(ADP-ribose) polymerase family member 9)
- PLK1 (polo like kinase 1)
- PML (PML nuclear body scaffold)
- PRPF19 (pre-mRNA processing factor 19)
- RAD1 (RAD1 checkpoint DNA exonuclease)
- RAD17 (RAD17 checkpoint clamp loader component)
- RAD9A (RAD9 checkpoint clamp component A)
- RAD9B (RAD9 checkpoint clamp component B)
- RFWD3 (ring finger and WD repeat domain 3)
- RHNO1 (RAD9-HUS1-RAD1 interacting nuclear orphan 1)
- RINT1 (RAD50 interactor 1)
- RPS6KA6 (ribosomal protein S6 kinase A6)
- SDE2 (SDE2 telomere maintenance homolog)
- SESN2 (sestrin 2)
- STK38 (serine/threonine kinase 38)
- TAOK1 (TAO kinase 1)
- TAOK2 (TAO kinase 2)
- TAOK3 (TAO kinase 3)
- TICRR (TOPBP1 interacting checkpoint and replication regulator)
- TIMELESS (timeless circadian regulator)
- TIPIN (TIMELESS interacting protein)
- TIPRL (TOR signaling pathway regulator)
- TOPBP1 (DNA topoisomerase II binding protein 1)
- TP53BP1 (tumor protein p53 binding protein 1)
- TRIM39 (tripartite motif containing 39)
- TSNAX (translin associated factor X)
- UFL1 (UFM1 specific ligase 1)
- UIMC1 (ubiquitin interaction motif containing 1)
- USP10 (ubiquitin specific peptidase 10)
- USP28 (ubiquitin specific peptidase 28)
- WAC (WW domain containing adaptor with coiled-coil)

GO term: signal transduction in response to DNA damage
A cascade of processes induced by the detection of DNA damage within a cell.
Identifier: GO:0042770
Synonyms: DNA damage response, signal transduction; response to DNA damage stimulus by intracellular signaling cascade
Parent terms: is a DNA damage response; is a intracellular signal transduction
Child terms with annotated genes: DNA damage checkpoint signaling (65); DNA damage response, signal transduction by p53 class mediator (17); DNA damage response, signal transduction resulting in transcription (1)
